negative regulation of hyaluronan biosynthetic process
Rattus norvegicus, Gene Ontology annotations

Any process that stops, prevents or reduces the frequency, rate or extent of hyaluronan biosynthetic process.

Identifier: GO:1900126
Synonyms: down regulation of hyaluronan anabolism; down regulation of hyaluronan biosynthesis; down regulation of hyaluronan biosynthetic process; down regulation of hyaluronan formation; down regulation of hyaluronan synthesis; down-regulation of hyaluronan anabolism
Parent terms: is a negative regulation of macromolecule biosynthetic process; is a negative regulation of carbohydrate metabolic process; is a regulation of hyaluronan biosynthetic process
Regulates: negatively regulates hyaluronan biosynthetic process
Aspect: biological process
Evidence codes: IEA electronic annotation; ISO sequence orthology; ISS sequence or structural similarity

Genes annotated directly (4):
- Ap2a1 (adaptor related protein complex 2 subunit alpha 1): involved in, ISO
- Cltc (clathrin heavy chain): involved in, ISS; ISO
- Smpd3 (sphingomyelin phosphodiesterase 3): acts upstream of or within, ISO
- Tgfb1 (transforming growth factor, beta 1): involved in, ISS; IEA; ISO
